Organism: Candida albicans SC5314
Source: Gene Ontology annotations
Aspect: biological process
Evidence codes: IEA electronic annotation

Genes annotated directly (1):
- CST20 (mitogen-activated protein kinase kinase kinase kinase): acts upstream of or within, IEA

Further genes annotated to more specific terms (1):
- SOG2 (Sog2p)

GO term: positive regulation of establishment of bipolar cell polarity
Any process that increases the rate, frequency or extent of the establishment of bipolar cell polarity.
Identifier: GO:0061173
Parent terms: is a positive regulation of cellular process; is a regulation of establishment of bipolar cell polarity
Regulates: positively regulates establishment of bipolar cell polarity
Child terms with annotated genes: positive regulation of establishment of bipolar cell polarity regulating cell shape (1)
